Organism: Mus musculus
Source: MSigDB 2026.2.Mm, GO biological process

Members (148):
Tubb2a, Efhc1, Tacc1, Fgfr1, Adat3, Dixdc1, Mdk, Pou3f3, Nsun5, Xab2, Mcph1, Tfap2c, Hif1a, Ptprs, Pofut3, Arx, Egfr, Wdr62, Ncapd3, Gli3, Cdh2, Pax5, Lrp6, Fat4, Kif14,
Sox2, Ulk4, Cdk5r1, Slc2a1, Ccdc85c, Pals1, Nfix, Crkl, Wdr47, Ccdc39, Mkks, Lamb1, Nr2e1, Eomes, Nkx2-1, Cep120, Ncaph2, Bbs1, Pax6, Ntrk2, Zmiz1, Sun1, Ascl1, Bbs4, Dab1,
Smc2, Cdk5r2, Gsk3b, Zbtb18, Adgrg1, Bax, Mboat7, Sun2, Dab2ip, Ctnnb1, Plcb1, Gabrb3, Rhoa, Filip1, Kcna2, Foxg1, Crk, Slit2, Nars1, Celf1, Socs7, Cdk5, Emx1, Grin1, Bmerb1,
Cdon, Syne2, Dcx, Nefl, Psen1, Htr6, Ncapg2, Mgarp, Disc1, Btbd3, Srgap2, Fbxo45, Emx2, Tra2b, Cx3cr1, Ncoa1, Atp1a3, Adat2, Lhx6, Smo, Tacc3, Dmd, Mdga1, Col3a1, Nr2f1,
Ccdc141, Phactr1, Reln, Lhx2, Kif26a, Akirin2, Pou3f2, Tubb2b, Fos, Ndel1, Slc38a2, Csnk2a1, Npy, Rnf7, Tuba1a, Fktn, Pafah1b1, Tacc2, Bloc1s2, Gart, Afdn, Tbr1, Lrp8, Dicer1, Tsc1,
Bnip3, Robo1, Trappc9, Atic, Cul5, Atg7, Nde1, Foxp2, Bhlhe22, Ppp1r9b, P2ry12, Nf1, Pex13, Pex5, Fgf13, Bbs2, Atoh1, Smc4, Rac1, Aspm, Ywhae, Dmrta2, Rtn4

Gene list: GOBP_CEREBRAL_CORTEX_DEVELOPMENT
cerebral cortex development
Exact source: GO:0021987
